Transcription factor: SATB1 (SATB homeobox 1)
Species: Homo sapiens
Database: ChEA3 tissue library, endocrine glands
Content: genes co-expressed with the factor in samples of this tissue

Co-expressed genes (300):
EIF4E3, RBL2, ATP9A, SH3BGRL2, CDC50B, TNRC18, GRHL2, CBX7, ZMYND11, FYCO1, SLIT3, NBR1, TJP2, ABCA3, MLLT6, HERC3, CTNND1, CDH1, PTPN21, FAAH2, AFDN, TOP2B, MYO5B, ARHGEF12, XPC,
SPTAN1, SMARCA2, TRAPPC9, CMTM4, PLEKHG3, NUMA1, TRAK1, CSRP1, SPINT2, DCAF8, RNF38, TMTC2, HOOK1, PRSS45P, SPIN1, KAT6B, INPP5J, PATJ, ANOS1, ZBTB4, TJP3, ARHGEF5, ADGRL1, ERBB2, ZNF204P,
PTCH1, DLG3, PSD4, NEDD9, ZC3H7B, IFT172, STIM1, PPFIBP2, ESRP1, CUX1, ATP8A1, PPP1R21, DDR1, SCAF11, MYH14, MFSD6, RNF180, FSCN2, TEF, PARD3B, AFF1, CROT, PBX1, AF186192.5, FAM13A,
LBH, SOS1, CLIP1, C2CD5, LLGL2, FLNB, ERLIN2, MYO5C, CDS1, ATP8B1, MYO1D, TRANK1, ENPP7P10, SNX1, ESRP2, RPS6KA2, ST14, SLC12A4, ACTR1B, ACSS3, LCA5, DENND11, CLDN4, MARF1, KAT2B,
MAP7, CABIN1, RNF146, SACK1H, TDRD5, RAI1, EMB, ANXA9, SHTN1, PKP4, FBXO34, OCLN, PLXNB2, PAFAH1B1, BCR, KIFC3, MAP3K1, MTUS1, ZNF664, SUN1, AKAP1, ZNF704, GSE1, STAT6, MBOAT1,
TRAK2, PIK3R1, NT5C2, ZDHHC2, SLC44A1, TXNDC11, LRRC1, ELMO3, AFAP1L2, HIP1R, MGAT4A, MAGI1, PPM1L, KCNJ16, TOM1L2, GTF2I, CLDN7, TBCD, PCYOX1, ENPP4, TNFRSF19, SH3YL1, EPCAM, SHROOM3, MAOA,
RUSF1, RERE, CTDSP2, F11R, ELAPOR2, ARVCF, RP5-1187M17.10, DDX42, CCNI, ANKH, IKZF2, MYO6, DENND1C, SORT1, ABCA2, SLC2A10, IRF6, RALGPS1, ARNT2, STAT3, LRIG3, RGP1, RECQL5, PLEKHB1, ARHGAP44,
DMRT3, SAMD12, PROM2, DOCK1, ANK3, VN1R85P, RALGAPA2, SVIL, KDM3B, SIGIRR, TM9SF2, JADE2, RCBTB1, ARHGEF17, IFT140, HSD17B4, RPS23P10, CELSR2, SAP30L, DOCK3, NYNRIN, KANK1, ZNF740, SHMT1, MAP2,
SYK, YPEL2, COBL, PLXNB1, ADD1, LRP11, ILDR1, PCDHGB3, SGPP2, FHDC1, MYLIP, FCHO2, NAP1L2, EFCAB14, PLPP3, MPDZ, TBC1D5, SNX29, OR2A13P, TBC1D1, CHD6, GPR27, KIF13A, PDCD6IP, RORC,
LRP6, COL4A5, CAMSAP3, SUSD6, GPR107, KDM4C, AP1M2, IFT88, KRTAP5-11, DTNB, NEBL, ODAD4, ARHGEF34P, LNX1, H1-0, ATP11A, POU2AF3, CCDC187, NIPAL3, OSTF1, STXBP6, PHF2, ERMP1, PHC1P1, DAB2IP,
FBXW4, VSIG10, LIMCH1, RP4-631H13.6, BCL2, RAPGEF2, LRBA, DDX17, PTPN13, SMAD4, GOPC, KLHL14, ZDHHC23, MCF2L, NINL, GUCY1A1, ANO1, POLI, ZNF532, TNK1, PPIP5K1, DGCR2, N4BP3, ABTB3, IQCE,
DUSP22, LARP1, MTMR12, FAM53B, SOWAHA, ERBB4, PI4KA, MTR, TMEM129, TSPYL1, SPINT1, ANKRD13A, PTPRM, RCAN2, SCARB2, TASOR, TMC4, ANO9, CRB3, RRBP1, ITSN2, TC2N, TMEM125, PIK3CB, KIAA1217
